Organism: Danio rerio
Source: ZFIN single-gene phenotypes, by affected structure or process
Aspect: zebrafish anatomy

Genes whose perturbation gives this phenotype (6):
- rspo3 (R-spondin 3): (hypertrophic) rspo3<sa14295/sa14295> ZDB-PUB-200606-6
- gh1 (growth hormone 1): (hypertrophic) gh1<wp22e1/wp22e1> ZDB-PUB-130322-8; (lipid droplet increased size) gh1<wp22e1/wp22e1> ZDB-PUB-130322-8
- mymk (myomaker, myoblast fusion factor): (mislocalised) mymk<mb14/mb14> ZDB-PUB-180718-10
- lmna (lamin A): (decreased amount) WT + MO3-lmna ZDB-PUB-110512-13; (decreased amount) WT + MO5-lmna ZDB-PUB-110512-13
- plxnd1 (plexin D1): (cell population proliferation increased process quality) plxnd1<fov01b/fov01b>; y1Tg (EKW) ZDB-PUB-150402-1
- wrn (WRN RecQ like helicase): (decreased amount) wrn<sa34829/sa34829> ZDB-PUB-240107-1; (increased amount) wrn<sa34829/sa34829> ZDB-PUB-240107-1

Phenotype: fat cell
A fat-storing cell found mostly in the abdominal cavity and subcutaneous tissue of mammals. Fat is usually stored in the form of triglycerides. Cell that stores fat in a unilocular lipid droplet, has a thin circular cytoplasm and pericentral nucleus. The average adult adipocyte diameter is between 30 and 40 micrometers.  No adipocytes were observed in larvae on 6 or 9 dpf.
Identifier: ZFA:0009082
Synonyms: adipocyte; lipocyte; lipocytes
Parent terms: is a anatomical entity; is a cell; part of adipose tissue
